Joubert syndrome 1
Rattus norvegicus, Alliance of Genome Resources disease annotations

A Joubert syndrome that has material basis in homozygous mutation in the INPP5E gene on chromosome 9q34.

Identifier: DOID:0110980
Synonyms: agenesis of cerebellar vermis; cerebellar vermis agenesis; Cerebello-Oculo-Renal Syndrome; Cerebellooculorenal syndrome 1; Cerebelloparenchymal disorder 4; cerebelloparenchymal disorder IV
Parent terms: is a Joubert syndrome; is a cystic kidney disease; is a Eye Abnormalities
Evidence codes: IEA electronic annotation

Associated genes (1):
- Inpp5e (inositol polyphosphate-5-phosphatase E): implicated via orthology, IEA based on INPP5E (Hsa)
